Gene set: KNS-62
Species: Homo sapiens
Database: Harmonizome dataset Klijn et al., Nat. Biotechnol., 2015 Cell Line Gene Expression Profiles
Set type: cell line
Association: gene-cell line associations by differential expression of gene across cell lines
Measurement: gene expression by RNA-seq

High expression (729):
NRM, BOLA2, PYCR2, GLTP, MRPS18B, MT-TS2, DDR1, MT-TL2, DGKA, IER3, LOC727896, MT-TR, TP53TG1, SYPL1, MT-TG, RNFT2, PDIA3, FEZ1, C6orf136, MT-TH, SCPEP1, GLUD1, DCAKD, MANBAL, ALG1L1P,
MDH2, PDLIM1, ESD, STN1, PRXL2A, JMJD7, MT-TW, LARGE2, GSTO2, SLC7A8, MRPL47, CDH26, RPL36A, PEDS1, MT-ND6, SLC25A28, BCL2L2-PABPN1, PTK6, NAA20, ITM2B, HOMEZ, GTF2E2, PABPN1, PLLP, MT-TE,
JMJD7-PLA2G4B, STX6, POLR2H, BAG3, CELSR1, SDHD, RAPGEFL1, TFB1M, COQ3, DHRS4L2, NMRAL1, RFC4, S100A2, HAS3, DPH6, NT5DC1, EIF4A2, GALNT18, DUOX1, CFDP1, COXFA4L2, NGRN, MTRFR, SLC3A2, MTERF1,
NUP37, CFAP251, PPP4R4, RFC2, CASKIN1, MRPS28, MRPS17, CCDC34, PDCD10, GRK5, NECTIN1, MRPL18, XXYLT1, DDIT4, FXR1, GSDME, IFI27L2, PRRG4, NOL3, USP31, SOX7, LHPP, FAM162A, MT-TV, ST6GALNAC2,
TMEM14A, PDGFA, TRMT11, ADIRF-AS1, NDUFB5, POLE2, PAK6, DPCD, SEM1, ZFYVE21, COA8, NCBP2, GTF2F2, ERMP1, CCDC24, RARS2, PLEK2, ADIRF, OPA1, YWHAG, PCED1A, DYNC2H1, MT-ATP6, GGCT, PRKCH,
GCLC, MIX23, ATP1B3, LPCAT4, GTF2H4, PLEKHA1, STEAP2, NR4A2, SAT1, LPAR6, RFC5, SELENOO, PUM3, FXYD3, TIMM23, GNL1, FRA10AC1, PLA2G4B, PIGV, UQCRC2, YBX3, MT-ATP8, BRIX1, ORC3, DYNLT2B,
NGFR, LRRC23, JAG1, DESI1, BLCAP, SEMA4B, APRT, MDK, CD9, MACROD1, PA2G4, GPC1, MT-TT, HEY1, CDC37L1, SIAH1, ATP5F1C, BUD31, ATXN10, STYXL1, RMDN2, CROT, GPR153, SYCP2, CLBA1,
DOC2A, PSMB1, WDR53, CATSPERZ, GIT1, S1PR5, LTBR, IGF2BP2, POLR2J, TMEM60, FZD1, TM9SF4, PAAF1, DUSP6, RPL24, RPF2, SNN, JPT1, NACA4P, SH3BP1, FAT2, NDE1, STIM2, NSRP1, HTATIP2,
SNORD60, RPL35A, NDUFB4, MRPL17, PLGRKT, PRICKLE3, SPG21, PSME3IP1, TMEM223, TCEAL4, TMEM123, WNT10B, BSG, BCYRN1, IFT43, PEDS1-UBE2V1, LOC100506325, SNRPF, PIBF1, PPP2R2D, MLF1, NXPH4, MT-TK, DNAJB11, PDAP1,
AGBL2, PLCH2, CDK18, SRD5A1, NR1D1, THYN1, SNAPC5, LOC100507053, ATP5PD, CDH3, NDUFA12, ANAPC16, DYNLRB1, RABGGTA, ARTN, ABHD17C, HIBADH, NSUN5, RCL1, LDAF1, AP1S1, DDB2, PDIA3P1, MT-ND4L, UCHL3,
SLC15A2, MIR210HG, SOX15, FOSB, GOT1, SLC35F2, SFT2D1, PPIA, OCIAD2, STARD5, CSTB, FAR1, FSCN1, CDC50A, GLS2, TYSND1, ZNF143, BCCIP, CENPQ, BLOC1S2, RSRC2, MT-CO1, LIN7C, RHBDD2, MT-CO2,
TEF, OTUB2, CSNK2A1, LRIG3, KIAA1217, ALG12, TRMT112, KRABD5, TCEAL9, GSS, ZNF385A, INO80C, KANSL1L, DUS2, CENPW, ALKBH2, SMIM22, MT-TD, CLSTN1, COL17A1, AHR, NSMCE1, NME2, MMRN2, PRG4,
FOS, PIGU, SLC39A10, ZCRB1, CWF19L2, RBM34, MT-TS1, MT-TA, SAV1, BUD23, FAM110A, SPATA6L, CA12, SPARCL1, TMEM248, SPICE1, XKR9, BCO2, STEAP1, CRIP2, GLUL, ADK, GSTP1, RMI2, PDGFC,
PSMG3, MRPL16, TMTC3, RYR1, GTF2IRD1P1, LSM2, PSMD10, GSTZ1, DYNLL1, TRUB1, PANX2, NUDT1, PARL, CFAP20DC, ALDOC, PRIM2, TVP23A, IL1RAP, PTCD1, SLC37A2, SEMA3A, TXNRD3, EHHADH-AS1, SLC49A4, GPX2,
EHHADH, HES1, MAP3K4, ENDOV, ARPC3, LOC441242, TAF15, C22orf15, COX6A1, RBBP8, PKD1L3, FAM86JP, ANKRD6, CYB5R2, USP28, STAG3L4, GATAD1, OAT, MTIF3, DCUN1D5, NDUFS3, ARHGEF4, TUBG2, RDH11, MARVELD1,
METAP1, KRIT1, EXOSC7, GNAI1, MYH11, STAP2, PTGES3, SNX22, ARL9, MED24, TALDO1, METTL5, LOC100289097, ARG2, LRIG1, S100A11, ULBP2, RPE, TRPT1, CKB, GM2A, LOC284837, GALK2, DGLUCY, TSPAN1,
ELAPOR2, RNF168, CCT6A, RBM48, DNAJA2, LINC00673, LOC100507577, MANSC1, ATG5, PACSIN3, ALDOA, SNRNP35, CUEDC2, COG7, ATP5MC2, SYTL1, IL15RA, PRSS12, PCNA, UBE2I, SEMA3F, PPIL4, ZNF117, DNAJC21, ORAI3,
HIF1A-AS2, MYNN, TBC1D22A, ANXA7, S100A14, LIMK1, DQX1, MTRNR2L2, DPM1, EML2, PROCR, CMYA5, ARF3, ADH5, UBE2N, VWA8, AIG1, SSH3, MIR4700, TTK, ENKD1, KRTCAP3, NDUFA8, ZAN, ELK4,
KCNH3, TNFRSF21, DLK2, PSMD13, NDUFS6, NDUFA6, FABP6, RNF5P1, CEMIP, SEC61G, POLR2G, MTFR2, BZW2, GGPS1, TIAL1, MITD1, LAMP3, TRIM47, PPHLN1, RPP30, GNA15, ZNF704, NAP1L4, CTSH, MTAP,
UBE2V1, CD47, NUS1, NIPSNAP2, EDARADD, NUDT5, MT-ND5, CUTC, A4GALT, HHEX, CHCHD6, LOC100128130, ATP6V1C2, SAP18, MT-TI, CHCHD2, YEATS2, EIF2S2, CCDC59, EEF1AKMT1, KIAA1671, LOC283038, HSPA2, TMEM9B, DNAJC7,
HELLS, TMC7, EXOSC1, DRC12, GNPTG, CKAP4, ESRRA, ABCC5, MT-TQ, TFR2, SEMA3C, SLC25A3, SFR1, LOC100129550, LTB4R, NPR3, CHAC1, ANAPC7, RHBDL2, CHID1, KAZALD1, ULBP1, MCCC1, MKKS, TBL1XR1,
CYFIP1, TKT, AHCY, RAET1K, LOC100507546, P3H4, SLC50A1, MRPL43, SRP54, RAB4A, PHF5A, VDAC2, SNX31, SESN3, KBTBD6, NPM3, ITGB4, POR, IGFBP2, PRR5-ARHGAP8, RPS24, ARHGEF19, FAM217B, EMG1, GLB1L2,
TCTN2, RPL12, PKDREJ, SLC25A22, PLEKHG6, PDCD6, ETNK2, TCF20, WARS2, PPDPF, COPS7A, MPHOSPH6, MR1, C11ORF48, LAMTOR4, ASCC1, SNORD80, HDGFL3, MRPS22, PPCDC, CMTM7, GTPBP10, CACNB4, FOXK1, VDR,
SAMD8, DLG5, SPAG16, ARL17A, TCFL5, NAGA, TRIM7, CDC123, NFE2L1, SNORD118, SULT1A3, ATP5MK, TBX6, LOC100506411, MED10, RDM1, B3GNT5, BCAM, MECR, PFDN2, ATP5F1EP2, LHB, COQ9, ECD, DHRS12,
BBIP1, HOMER2, MPLKIP, MIR3654, TSPO, LOC100294341, LOC100506679, TULP4, SLC25A26, MTRF1, RPL36AL, SCFD1, CWC15, EBPL, GRTP1, RBM41, TMEM230, GSTO1, TMEM219, MRPL27, NUBPL, F11R, COX19, CLMB, TPD52L1,
SLC2A9, RPL36A-HNRNPH2, ABCF1, TMEM242, PEX7, PERP, CFAP20, POP5, NUBP1, HYAL1, ZUP1, ADSS1, VPS29, PSMA3, TARS1, WDHD1, HAP1, COPS6, MGME1, CEP20, IQCK, SUB1, C14orf119, PIPOX, BRD9,
TSPAN6, CCDC25, CD27-AS1, SNRPE, EML3, PTAFR, CYP1A1, LAMB3, DEPDC4, SYNJ2BP-COX16, ATP5MF-PTCD1, HSD17B8, MAPK12, IFITM1, PSPH, MT-TP, MED4, DLG1, NME3, ZFP64, APTR, ZNF680, FAM149B1, EEF1A2, FGFR3,
NACA, ABCC1, ADAT2, FRMD4B, AEBP2, CCDC146, IFITM3, IAH1, SLC2A1, TMEM225B, ITGA2B, PCIF1, SPRY1, RAC1, CEL, SDC1, VARS2, PPP1R3D, SUMO2, SEMA4A, RPH3AL, ATP5MC1, CSTPP1, PPIB, CES2,
MT-TN, CLCN2, C22orf23, COX16, HLA-E, FAS, NFS1, PREP, HDAC9, PPP1R14B, FAM86HP, P4HA1, METTL25B, BIK, STON1, CRCP, MLF2, SH3YL1, TMEM253, DRC9, LDLRAP1, DNAJA4, DEAF1, MAP3K13, CIDEB,
JAG2, MRPL21, HPCA, SARNP

Low expression (841):
LOC642361, GLRX3, KIAA0232, SLC35B3, POLN, LOC100506235, HTT, TADA2B, YY2, MOSPD1, ABT1, TTC16, TDP2, ACMSD, CDKAL1, STX18, TCHP, ZNF398, ZSCAN26, ADD1, TRIM27, ZNF625-ZNF20, RANBP9, FAM193A, TRIM39,
NUP153, ZNF526, UVSSA, PCGF3, LOC100129917, TPI1P2, C6orf62, LOC100288842, NOL7, ZNF674-AS1, FBXO33, NAGPA-AS1, HCG18, LOC100287049, HAUS3, STRADB, TRMT44, LETM1, UBE2Q2P1, ZBTB49, PCGF6, VAMP7, NCOA1, SNORD32A, E2F3,
ZNF407, LOC730081, NBPF11, PREB, RIPK1, CIDEC, TRIM26, PRP4K, ZNF841, RAB41, ATF5, ZSCAN16-AS1, CTBP1-DT, BRPF3, NRF1, EIF2B4, EIF3C, PI4KA, SLC35D1, LOC389765, FMR1-AS1, BTBD9, CCDC157, ST7-AS2, C1orf122,
ZKSCAN3, PLAC8L1, MIR4751, LOC100506124, LAP3, TRIM39-RPP21, RAB28, UBR3, LSMEM1, TMEM14B, DTNBP1, MIR3661, ARK2N, CYTH2, CCDC183-AS1, CD99P1, SNAI3-AS1, ADGRG2, ZNF615, BLOC1S5, SNRNP200, ZNF445, BTN2A1, ST7-OT4, MIR4258,
EIF4ENIF1, PAN3-AS1, HYCC2, TCTA, WDR1, ZNF653, C6orf52, WDR7, MAEA, RNF4, FBXO42, LOC100506282, SLC35E2A, ACOX3, ZBTB45, ICA1L, ST7-AS1, TTN, CTDP1, SOS1, MED12, KLF2, RNF115, RAPGEF2, ZNF778,
EPG5, MIR4800, ZNF432, FAM53C, ZKSCAN4, MYLK4, YPEL2, TEX261, SECISBP2L, ARIH2OS, ZNF320, ZNF184, MIER3, RFTN2, ZBED11, DUSP28, CIZ1, YTHDF3, TMEM217, TMED10P1, BLOC1S4, EEF1E1-BLOC1S5, ZKSCAN8, CCDC93, SPECC1L,
KDM3B, PTCH2, LOC100130172, NFYA, AGBL3, SLC49A3, RRAGC, RAD54L2, CMTR1, ZNF614, LOC100506634, PHLPP2, LOC100132731, MIR4743, MED28, SNORD94, GARRE1, EOLA2, AKAP19, PTEN, ZNF324, ANKRD52, KCTD20, FAM13B, LRPAP1,
MYLK2, ZNF746, THAP8, TAPT1, PPM1B, GSK3A, SNORD43, LOC100507071, GDF9, JADE3, PANK3, SMIM13, TFPT, GAPVD1, ZSCAN9, CLIP3, DDX3X, STRN, LINC01963, AGO1, TMEM160, SNIP1, STRIP1, RAPGEF6, OVOL3,
USP46-DT, PCBP1-AS1, SNORD42B, TNPO1, MIR3605, CAPN7, CAPZA2, ZNF236, BOD1L1, ZNF322, STIMATE-MUSTN1, ZNF573, SON, KDM5C, SNRK, TIGD6, MIR3682, LOC100129924, MAP3K3, RNASEH1, INPP5K, GMDS, DCAF13P3, ADGRG4, MRS2,
PINK1, TSTD2, ZNF91, LOC100288162, TOP3B, UCK1, ZNF689, MAST2, SAP30L, GFM1, C2orf42, CTBP1, FBXL22, MIR4315-1, SLC27A4, ZNF318, ZNF800, ITSN2, ZNF777, SLC7A5P1, AJM1, ZYG11B, TENT5B, GXYLT1, RANBP3,
ZBTB34, NPPA-AS1, ILKAP, ATAD3C, ANKRD36BP1, CEP104, GCC1, NFU1, PPIP5K2, PKD1L2, RNF38, LYSMD3, DENND5B, DNAJB9, UBXN2A, STK40, VPS35L, ZNF252P-AS1, FBXL5, HECTD3, CDYL, DMXL1, IL4I1, SUPT5H, PNLDC1,
MAML1, ASTN2, EXOC2, CC2D1B, UBR4, MCOLN1, WDR97, MED22, SSR1, MMGT1, DGCR6L, ZNF732, FNIP1, ZNF765, FAM222A, MIR4745, HIVEP1, TOGARAM2, TUBB1, PSMG4, POLH, AMMECR1L, INPP5E, LCORL, PIK3C3,
GPAT4, BZW1, NOP14, FUNDC2, C1D, ZNF670-ZNF695, ITPR2, PIGG, SMARCA5-AS1, HOXA5, MAN2A2, HSPA13, LINC00933, HNRNPH1, MALINC1, SNORD58C, BIRC6, LOC285819, CREB1, MIR1281, DYM, LOC100286925, MCUR1, GKAP1, UBE2G1,
RP2, LOC731605, ZNF782, CELF3, MYO9A, RGP1, SNORC, LCA5L, ZNF649, LOC100507258, DHX29, GPN2, ZNF433, LPIN2, POLR3C, SNORD62B, TBC1D13, COMMD1, LINC00115, LOC150776, TLN1, LOC100130428, ZNF852, LAGE3, ZBTB26,
ATF2, FNDC8, IP6K1, SEC16A, RC3H2, CHMP6, CATSPERE, SLC25A45, SNORD6, ZNF431, SETX, GAB2, INPP5B, LZTR1, BORCS7, USP38, EPC2, RELCH, LRRC41, BMP2K, H2BC4, SHBG, SCARNA10, ACTR1B, GRK4,
MLXIP, SNORD35B, ZNF776, MCM3AP, ZNF81, PPM1D, ZZEF1, ZNF426, SNORD96A, ADPGK-AS1, NPB, ZNF45, DCTN1, BCOR, SNORA70, CLK1, TNIP2, DOCK11, CXXC1, INPP4A, ANKRD31, PDPK1, UBN2, ADGRF3, MARCHF8,
GIGYF2, NOCT, MAT2A, RNF103, NICOL1, ZNF786, ALKBH7, PWWP2A, IRGQ, AHCYL2, ZNF136, ATP9B, PIN4P1, HES6, ZFX, ZNF607, LOC100506302, ZNG1B, RASGRP3, KAT6A, STAG1, DENND4C, PPP1R11, ATG16L1, DPH6-DT,
DCTN1-AS1, ZNF611, KCTD21-AS1, GTF3C2-AS1, LINC00539, AMZ1, TGFBRAP1, MTURN, MIR4442, UQCRFS1, BICRA, ZNF721, ZNF79, TRIM24, WDR55, FAM8A1, QDPR, BRAF, SMG1P5, NUP214, IER3IP1, ZNF404, MXD4, LRIG2, ZNF714,
NPHP3-AS1, ZNF814, POLR1A, ATG2A, USP34, GCC2, KATNBL1P6, GCSHP3, IBA57, H3C4, ST7, CCDC183, H2AC7, QRICH2, ITIH4, FAM161B, PDCL3P4, ZNRF2P2, RAG2, TRIM23, UBA1, MYL5, SH2D3C, MIR3153, UBIAD1,
ZNF346, DHX9, DDI2, TBC1D12, DNAAF8, WRNIP1, CEP78, POPDC2, BTN2A3P, C8orf44, TMEM170B, GUSBP4, GEMIN2P2, NOP14-AS1, NSF, C22orf39, PIAS4, CHADL, CNTF, HEATR5B, HABP4, INSRR, CAMK1, TMEM140, PKD2L2,
LINC01011, TECTA, MAU2, MIR4657, DCAF8, CATSPERD, LINC00852, NKAPP1, GPR137C, MTM1, MAP3K1, R3HDM1, SRSF10, SNORD51, ZNF169, EGLN2, TMED8, LOC440600, PPP1R2B, ZNF592, CFAP44, APOOL, TMEM185A, LOC100289230, SEC24A,
DHRSX, MRFAP1, OTUD7B, CNNM3, PRRC1, LOC100128361, VAC14-AS1, LOC100133039, C3orf18, OSBPL11, TMEM245, SNORA7A, ZNF784, RPP21, KANSL3, WDR45, CAGE1, LGALS4, PHF8, CTBP1-AS, SLC35E2B, ESR2, H2AC11, HUWE1, SLC16A4,
LOC100653247, BPHL, HDAC3, SCIMP, MED8, MIR4453HG, MAP1LC3B2, ATP2B1-AS1, WDR62, ZNF574, PNPLA7, ZNF235, GLYCTK, SLC5A6, SMG1P1, ZNF224, ZNF417, TMEM220, BRPF1, ZNF274, UCP3, SNORA17B, SLC30A5, SPOPL, INIP,
ZNF510, PLEKHA3, DCAF16, TAMALIN, LOC100379224, C19orf12, GABPB1-AS1, SLC9B1, RBM28, MIR3618, LOC100128105, ZFAND3, PPP6R1, ZNF189, PDE12, LDHC, AMIGO1, NAA10, NME4, ERCC6L2, TMEM214, ANKRD23, FBXO38, SNRNP48, MYLK3,
TRIP12, ZNF70, SSNA1, SNX12, MIR4315-2, LTC4S, SOCS6, RBSN, BCORL1, BLOC1S5-TXNDC5, SPTAN1, HCST, NSD2, CRY1, APOL4, PARP6, DAPK1, AP4B1-AS1, TCN2, B3GALT6, LOC391322, TRAK2, RBM3, MIR2277, ZNF275,
FITM2, MIR4749, EEIG2, RBFA, MTRF1L, CITED2, DOP1B, TMEM14C, TPGS1, DCAF17, TRMT61B, NCAPG, TIMCC, PRKAR2A, EEA1, PIKFYVE, HERC1, DLG2, AKAP17A, PRPF8, SNORA60, MIR1306, JAK3, TXNDC5, ASNSD1,
PLEKHA8, KDM1B, TRIM28, ZBED1, PABIR1, ZFP14, ACOT13, RABIF, FICD, RNF216P1, TMEM127, ZRANB2-AS1, GPR75, LOC100507306, RDH14, PSMD11, DCP1A, TMEM121B, FARS2, TBC1D25, U2AF2, LNPK, PLPPR3, B3GNT2, RNF14,
ZC3H7B, ANAPC2, CSRNP1, LOC100093631, TPCN2, MEX3C, SLC4A2, INTS15, ACAA2, ZMYM3, H2AC15, MIR4754, KLHL41, CFAP157, DUSP22, EP300, ZNF844, TYMSOS, ELL, RFX1, LINC01560, SRGAP2B, MIGA2, ZNF610, SZT2,
CIB2, SLX9, GMCL1, CFAP184, CEP350, VPS13B, DNAH12, NCOA2, MSL3, ATAD3B, KCNJ13, SF3A1, GUSBP15, TP53INP2, GLCCI1, CCNT2-AS1, ABCD3, ERCC3, PLEKHA8P1, LINC00662, SLC66A1, ZNF738, LOC401010, ZNRD2-DT, ETV3,
GAB3, GNL3L, MIR555, ZCCHC2, KIF9-AS1, SIRT1, TIMM29, FBXW11, UQCC5, KMT2C, NFATC2, FLJ42351, FRS3, CLOCK, PIGN, ELAC1, DOK3, WDR46, VPS4A, ASXL2, ZNF93, NCK2, CCDC107, MIR4667, STAB2,
TTC21B, CPEB4, RBAK-RBAKDN, CYREN, FAM168B, VPS18, EID2, TOE1, COG5, EBLN2, BANP, TMEM128, DNLZ, CFAP210, SELPLG, ABHD17A, KDM6A, NPPA, CHRNB2, CLCN6, HNRNPA3P1, NBPF1, PIP5K1C, MOB1A, ANKRD13C,
ZBTB11-AS1, CYP20A1, METTL13, HERC2P10, ZNF708, ABHD16B, KIF27, LHX4-AS1, BTN2A2, FRMD3, LOC100132356, L3MBTL2, CUL7, ZMYM4, SP3, KLHL8, SLC71A3P, TGOLN2, C1QTNF9B, ZNF579, ZNF468, BSDC1, CREB3, USP37, EHMT1,
ZNRF2P1, RTL10, GMPPB, PLEKHM3, CCDC97, MRFAP1L1, RANBP2, MIR4292, ZNF449, MECP2, ANKRD54, LSS, DHX34, CNOT9, LOC100506469, FGF18, IGHMBP2, SLC67A2, TUBB2B, MIGA1, SNORD48, ACRV1, PPP4R2, LRRC39, RAB4B-EGLN2,
MIR4426, ABHD8, LOC100506713, NSD1, RHBDL3, HCFC1, NRN1L, USP49, GOLGA6L5P, TMPPE, USP24, ZNF500, CNOT4, AFF4, URB2, LOC283887
